Organism: Homo sapiens
Source: ChEA3 tissue library, fibroblast
Content: genes co-expressed with the factor in samples of this tissue

Co-expressed genes (300):
ANGPTL5, SACK1A, IL26, PCOLCE2, LHFPL2, PDE1A, AC226119.4, SEMA3C, CYP1B1, EMP1, CRLF1, NPR3, IGFBP1, PTX3, EBF2, PLLP, EBF3, PRUNE2, PLPP3, ABI3BP, SH3D19, GALNT1, ADRA2C, ISM1, SMOC1,
MYO1E, MEDAG, MAN1A1, PWWP3B, CHI3L1, RAB27B, GCNT1, OGN, WDR86, TRH, FGG, RP5-1046G13.2, ESYT2, HTRA1, ECM2, AKR1C3, MRPL42P4, SMOC2, ENDOD1, ZDHHC20, LSP1, AHR, PPDPFL, CHST15, SPAG9,
SNED1, AQP1, IL13RA2, EFEMP1, AHNAK2, ISLR, PAPPA2, GLUL, EPDR1, PPEF2, EPS8, IL36R, SNX9, COL11A1, AKR1C2, PENK, CNR1, CADPS2, PROS1, ITGB4, SETD7, TMX2P1, UHRF2, PSD3, ERG,
STXBP5, RPS6KA2, GOLM1, PRRX1, SGMS2, LEPR, SPATA20P1, OLFML2A, CCDC80, TBX18, MTURN, RP11-240G22.1, RP5-877J2.1, FAM20B, FERD3L, HMOX1, KAZALD1, SIX2, AOX1, FBN1, SFRP4, CRYAB, FLRT2, PTGER4, SHISAL1,
MFAP5, TLR4, ATP5PDP3, GBE1, RBMS1, AHNAK, ZIC1, WIF1, STS, MORF4L1P7, ARHGAP21, FYN, C1GALT1, RP11-648L3.1, RP11-174O3.4, RAD23B, FKBP5, SNX25, RAB37, ABCA8, CLEC3B, YAP1P1, OLFML1, COPZ2, RETREG1,
DOK1, JAK1, POSTN, SORBS2, FAM3C, THBS4, ERCC6, SLC4A4, MSMP, ERGIC1, ADPRH, ADAMTS2, ITGAV, ITGBL1, ATP8B2, CACNB4, TRAM2, RAB23, OLFML2B, NPTX2, CFH, MYOC, KCNK2, RP11-467I20.4, PPFIBP1,
ITGA10, INSC, GNG12, CTC-422A18.2, COL6A1, CPEB2, RIPK3, LRRN4CL, UGDH, EVI2A, RRAS2, OR7E22P, ENPP2, EPHA7, USP25, RPL37A, COX7A1, GPC6, XG, CYBRD1, SLC5A3, MYO1B, CYP19A1, CCN5, EGFLAM,
ANKH, TGFBR3, RPL26, SPTLC3, COXFA4L2, CTSL, NID1, COL3A1, HMGN2P6, SPON1, CREG1, IGFN1, SLC9D1, CYTH3, TSKS, OSR1, ROBO2, NEBL, ADAM12, RANBP9, BLTP2, FTH1P20, GAS1, FERMT2, ACAN,
CCBE1, FARP2, PLXDC2, RAP2A, FAM180A, CLMP, OR2C3, FSTL1, RPS27, STEAP4, ATL3, PCGF5, SYNE3, TGFBR2, HOXC6, SLC2A12, GNB4, ATP11B, CLEC2A, SELENOP, KLF13, MXRA7, IL1R1, CMKLR1, PYGB,
NFE2L1, ELAPOR2, NEK10, RPS12, ADCY7, KRT223P, CTSZ, NR3C1, ASAP3, PRKAG2, TK2, KCNMA1, GPR68, ALDH3A2, PDGFRB, EIF4EP4, HNRNPUP1, CTA-444M12.3, GGT5, PTGFR, TMX4, CPA1, CYRIA, THBS2, SMIM14,
PF4, MBP, HYCC1, VGLL3, VIM, CA12, DLST, NDNF, TMEM43, WIPF1, GASK1B, GSC, CLEC12A, MDFIC, NDRG1, THSD7B, DOK5, SIRPAP1, TRPS1, ADD3, RP11-47G11.2, ICMT, ITPR3, ARHGAP29, CHODL,
DPY19L1, XPOT, EHBP1L1, BCL2, TMEM250, SPIRE1, MYO1D, ASPN, LOX, LCNL1, SESTD1, ANKIB1, SLC7A2, RPL22L1, GNPNAT1, CUL4A, SLC44A1, HSPB7, NTN1, CCN4, RP11-718M20.5, EMILIN2, STAG1, CD151, UBE2U

Transcription factor: MEOX2 (mesenchyme homeobox 2)
